Gene set: MMSET shRNA2 and MMSET shRNA4 vs MMSET shLuc downregulated genes
Species: Homo sapiens
Database: Enrichr library Enrichr Users Contributed Lists 2020
Set type: gene lists contributed by users
Resource: https://maayanlab.cloud/Enrichr

Genes (278):
ABAT, ABCA1, ABCA5, ABCF2, ABCF2-H2BK1, ACVR1, ADAM29, ADM, AGBL3, AHNAK, AIG1, ALDH8A1, ALDOC, ALPK2, ALS2, AMPD1, ANXA1, ANXA3, AOC3, APBB1IP, ARHGAP26, ARMCX2, ASXL3, ATXN1, BACH2,
BAMBI, BAZ2B, BCL2L11, BCL6, BEST3, BLNK, BMP8A, BMP8B, BNC2, CALML4, CAV1, CAV2, CCAR1, CCDC110, CCNB1IP1, CCNG2, CD109, CD302, CD44, CD48, CD55, CDH1, CDKN2A, CDKN2B, CFLAR,
CHRM3, CHURC1-FNTB, CKAP4, CLASP1, CLEC7A, CNTN1, COL24A1, CREB3L2, CREB5, CRYBG3, CSNK1G3, CTNNA2, CTSK, CTTNBP2, CYCS, DACH1, DCC, DCTD, DENND1B, DKK1, DTWD1, EAF2, EDNRB, EEF1A1, EEF1A1P5,
EIF2AK3, ENAM, EPB41L4A, EPHA6, ESRP1, EYA1, EZH1, FAM13A, FBXL16, FBXO9, FHL1, FKBP9, FLRT3, FNTB, FOS, FOXO3, FRMD6, FRY, FYCO1, FYN, GAS5, GBP1, GBP2, GBP3, GDPD1,
GIMAP1, GLCCI1, GNG7, GOSR2, GPM6A, GPR37, GPRC5D, GRB14, GYG1, HBB, HBD, HDAC9, HECW2, HEG1, HEPACAM2, HGSNAT, HM13, HPSE, IBSP, IFNAR1, IL6R, ILDR1, INHBE, IQCJ-SCHIP1, IRF4,
ITGA8, IVD, JAKMIP2, JUN, KCNK1, KCNMB2, KCNQ5, KCNS3, KIAA1217, LHX8, LIMA1, LPCAT4, LRRC66, LTF, MACROD2, MAN1A1, MANEA, MAP1B, MARCKS, MBNL1, MEF2C, METTL3, MGLL, MICA, MICB,
MKRN1, MKRN4P, MKX, MLLT3, MPZL3, MTUS1, MUC1, MXD4, MYH11, NAV1, NAV2, NDRG1, NEBL, NEDD9, NFIA, NPNT, NR2F1, NRBP2, NRCAM, NTRK2, NUMB, NXPH1, OCLN, OFD1, OSBPL6,
PAM, PARM1, PCDH18, PCGF5, PDK1, PDLIM3, PECAM1, PERP, PFKFB4, PHACTR4, PHF19, PIF1, PIK3C2A, PIK3IP1, PLAC8, PLAGL2, PLCL1, PLEKHA7, PLOD2, POFUT2, POGK, PPARGC1A, PRICKLE2, PRKD3, PRSS1,
PRSS2, PRSS3, PRSS3P2, PTPRD, RAB33A, RASSF6, RBFOX2, RBM39, RBMS2, RCAN2, RELN, RGS5, RNASE4, RND3, RORA, RPL22, RPL31, RPL37, RUNX2, S100A10, SAMD9L, SAMSN1, SCARB2, SCHIP1, SCN3A,
SEC24A, SEL1L3, SEMA3C, SGMS2, SH3BGRL2, SHANK2, SKP2, SLAMF7, SLC15A2, SLC23A1, SLC2A12, SLC44A1, SLC7A11, SNCAIP, SOX2, SOX4, SPINK5, SRRM2, ST3GAL1, ST6GAL1, ST6GAL2, ST8SIA2, STBD1, STC2, STEAP1,
STEAP1B, STK4, TADA1, TAF9B, TBC1D8, TECPR2, TEX14, TGFBR2, THEM4, TK2, TMCC3, TMEM140, TMEM47, TOP2A, TRAM1, TRIB1, TRIM50, TRIM58, TSC22D3, TSPAN7, TTC17, VLDLR, VWDE, WNT5A, YPEL2,
ZBTB4, ZNF275, ZNF521
